Organism: Caenorhabditis elegans
Source: Alliance of Genome Resources disease annotations
Evidence codes: IEA electronic annotation

Associated genes (1):
- taf-4 (Transcription initiation factor TFIID subunit 4): implicated via orthology, IEA based on TAF4 (Hsa)

Disease: autosomal dominant intellectual developmental disorder 73
An autosomal dominant intellectual developmental disorder characterized by impaired intellectual development that ranges from mild to severe, speech delay, behavioral abnormalities, and nonspecific dysmorphic facial features that has material basis in heterozygous mutation in the TAF4 gene on chromosome 20q13.
Identifier: DOID:0061046
Synonyms: MRD73; T4ND; TAF4-RELATED DISORDERS; TAF4-related NDD; TAF4-related neurodevelopmental disorder
Parent terms: is a autosomal dominant intellectual developmental disorder
